# Signal peptidase complex (SPC)

Organism: Drosophila melanogaster
Source: FlyBase gene groups

Members (4):
Spase25, twr, Spase22-23, Spase12

Identifier: FBgg0001452
